Organism: Drosophila melanogaster
Source: Alliance of Genome Resources disease annotations

Associated genes (2):
- His3.3A (Histone H3.3A): implicated, CEA (P{UASp-His3.3A.K27M}unspecified) PMID:34280185; CEA (P{UAS-vg.K}unspecified|P{UASp-His3.3A.K27M}unspecified) PMID:34280185
- vg (vestigial): implicated, CEA (P{UAS-vg.K}unspecified|P{UASp-His3.3A.K27M}unspecified) PMID:34280185

Disease: diffuse midline glioma, H3 K27-altered
A histone mutated tumor that is characterized by loss of histone H3 p.K28me3 (K27me3) methylation and located throughout the midline structures of the central nervous system. Methylation loss may be due to p.K28M (K27M) mutation in one of the histone H3 isoforms (H3.1, H3.2, or H3.3), overexpression of EZHIP, or mutation of the EGFR gene.
Identifier: DOID:0080684
Parent terms: is a high grade glioma
